# hsa-miR-23c

Organism: Homo sapiens
Source: Harmonizome dataset TargetScan Predicted Conserved microRNA Targets
Set type: microRNA
Association: target gene-microRNA associations predicted using conserved miRNA seed sequences
Measurement: association by computational motif search

microRNA 23c. microRNAs (miRNAs) are short (20-24 nt) non-coding RNAs that are involved in post-transcriptional regulation of gene expression in multicellular organisms by affecting both the stability and translation of mRNAs. miRNAs are transcribed by RNA polymerase II as part of capped and polyadenylated primary transcripts (pri-miRNAs) that can be either protein-coding or non-coding. The primary transcript is cleaved by the Drosha ribonuclease III enzyme to produce an approximately 70-nt stem-loop precursor miRNA (pre-miRNA), which is further cleaved by the cytoplasmic Dicer ribonuclease to generate the mature miRNA and antisense miRNA star (miRNA*) products. The mature miRNA is incorporated into a RNA-induced silencing complex (RISC), which recognizes target mRNAs through imperfect base pairing with the miRNA and most commonly results in translational inhibition or destabilization of the target mRNA. The RefSeq represents the predicted microRNA stem-loop. [provided by RefSeq, Sep 2009] (NCBI Entrez Gene Database, 100500809)

Genes (1107):
ITGAL, ADGRL2, SLC38A1, IGSF8, UBE2R2, WBP2, SEC14L1, TBC1D12, UBL3, RAD51AP1, THAP12, CCSAP, FAM234B, RUFY2, CDC23, ZNF395, FILIP1, PPP4R4, MRC1, TJP1, PNMA2, NUP50, PIGX, HNF4G, HDX,
TXLNG, ANKHD1, COG3, EXOC3L4, CHUK, CLDN12, ADRA2A, STARD3NL, AUH, TMED5, RAB39B, MYL12B, FUT9, LIN54, ALDH1A2, LYPLA1, SMIM9, TNFAIP6, TNFAIP3, DOCK3, INTU, VEPH1, ZNF287, PKNOX1, PLCXD3,
CRLF3, UTP23, BTBD8, FAS, MYH1, ACSS3, SAFB, ADCY1, ALG6, VTI1B, TMEM131L, CIPC, SLC6A14, DNAJC12, AUTS2, PIP4K2B, GALNT12, STK32A, CCDC82, ENC1, SSH2, MPP2, PRDM10, SHB, NOL4,
CCL7, MAGEA5P, BTAF1, COL4A4, ZDBF2, CBLN1, CEMIP2, SLC12A1, C2orf69, LOC100533997, TXNRD1, TBC1D9, TOP1, VCAN, ZNF839, CNR1, SMIM18, RBM25, GLB1L3, STAT5B, ZNF420, CNTLN, PLAU, SEH1L, CALCRL,
CCM2, NAP1L5, TNRC6A, QSER1, ORMDL1, INTS6, CA2, MYCT1, MAP7D2, PKP4, RALYL, C5orf63, C6orf62, ELF5, SNRPC, RBM47, ATRN, DHRS11, FMR1, NCOA6, NLGN4Y, ESRP1, ARHGAP20, KPNA4, CGGBP1,
NPEPPS, FGF2, CILK1, CNOT6L, TUSC2, KCNIP4, STK4, FRA10AC1, CDC40, WTAP, SPSB4, N4BP1, IYD, NUAK2, TMEM263, MYH4, SATB2, TMOD1, SLC7A1, FANCI, PROK2, ADNP, SH3BGR, RPIA, RAB8B,
CBFA2T3, IPPK, GPAT3, SPRING1, BORA, C12orf76, NDUFA3, PAX9, C3orf52, ASF1A, CEP63, FGD4, DNM3, NEMP1, THUMPD3, SNX27, OLA1, SOCS6, MTF1, CLDN14, POU4F2, IPMK, CHST10, SAFB2, CTCF,
ENTPD5, CEP350, FOXP2, RRAS2, TXNDC15, CNN2, MADD, BNIP2, WDR36, PTP4A2, CXCL12, DPP10, MTMR10, FAXDC2, DLGAP1, MEIS2, NCOA1, TNKS2, PDE7A, OTUB1, PDXDC1, EBF3, NDFIP2, MET, IL12B,
SS18L2, MAGOHB, TRIB1, RBPMS2, HAUS6, LZTFL1, PPARGC1A, ATP11C, MAGEB2, CCK, PDPK1, RIPK4, PDE4B, TMOD2, LPAR1, SYT4, AHI1, LRP5, CSRNP2, TMEM135, ERO1B, PLA2R1, NEK6, DLG2, RBM12B,
HMGB2, RPRD2, CPLANE1, FAM199X, DGKE, RETREG2, PRSS35, HYCC2, PTGER4, KDM6A, SNX5, TPST1, RPTOR, CCNG1, MSMO1, SLC25A4, EDARADD, BLCAP, ACTN2, CAB39, NR6A1, ZNF274, MAP7, ATP6V1E1, MAB21L2,
RGS13, SOWAHC, DDX5, DPH6, RCN1, B3GNT1, CPSF4, PRMT6, IDH1, MAPRE1, SEC23IP, ISCA2, PPP2R5E, NKX2-1, CDC6, TRIM63, PRRG4, ZIC4, MFSD8, SRPK1, MCM3AP, SLC1A3, ELOVL3, SATB1, DPY19L4,
PPIF, PLXNC1, TGFA, LANCL1, MAP4K4, GPRC5B, NPR3, TGFBR2, PNRC2, MARCKSL1, RCHY1, FOXA1, SEMA6D, NLK, RAI14, SEMA4B, CTSC, SPHKAP, LRRC4, FBXO32, LAMP1, LRRC31, PRDX3, ABRAXAS2, WHAMM,
NR2C1, MEF2A, ATG12, SPICE1, ZBTB44, LIPH, AKAP12, SPOCK1, SWT1, ATP6V1B2, MIER1, AFDN, RAB11FIP2, CUL3, FYB2, TOX, SHROOM2, ANO4, STX17, CPEB4, NACC1, LHX4, PLPBP, MAP4, PLEKHF2,
HNRNPU, JAK1, MIA2, TMPO, USP30, SYS1, B3GNT5, PALD1, ATXN3, PNMA1, CRBN, TMEM229A, DIP2C, NACC2, MEIS1, HOXA3, PTGR2, MFHAS1, ZNRF2, ASAP1, DDAH1, HSP90B1, PARD6B, TRIL, RAP2B,
GLCE, SYNJ1, WDR37, BAZ2B, PGRMC2, PBRM1, TOX3, DUSP5, SPRY2, ADAM19, ZNF652, KLF3, DHX15, GOLPH3L, CSNK1G3, MOGS, NEK7, C18orf54, EPS15, HOXB4, HOXB5, SPTSSB, LGALS8, PNRC1, LASP1,
GNPDA1, ELOVL2, NFIB, CHST3, DLX1, ZNF423, TMEM150C, FZD5, PURB, NUDT21, NRGN, ATMIN, ZBTB34, DTNA, CHL1, PPP4R3B, OSBPL8, SLC25A40, AMBRA1, CASP7, CELF2, UHMK1, ELF4, IRF2, SNX24,
NTS, TRAPPC6B, MTM1, ZNF655, ITGB8, PMAIP1, CRISPLD1, TLCD5, KCNK3, FBN2, HAS2, LBR, EMSY, KITLG, NKX3-2, ZNF280C, HOXC9, DEPDC1, CS, DOK6, NSD2, POGZ, CTNNBIP1, PITPNA, COL11A2,
FNIP1, LRIG1, VPS37D, MAP3K9, MDFI, FREM1, ATP11B, CFL2, PAK2, ZNF579, POU2F1, MYH2, MCFD2, CHST7, PTPN14, TMEM101, SLC7A6OS, STAG3L4, NEDD4L, CPOX, HIC1, SLC39A10, SLC16A6, LMAN2, ESRRG,
GGNBP2, ERBB4, PAK6, CALCR, ZIC1, JAZF1, CEP85L, PPP1R13B, NLGN4X, WBP4, SERINC5, MATN1, M6PR, NEFL, SUCO, TJP2, RNF43, ZBTB18, TCF24, TGIF1, PRKCSH, KDM7A, GRK2, PDGFA, MAP3K21,
KMT5A, BLOC1S5, ABI3BP, SEC24A, ETNK1, CCN4, CELF1, ELF2, E2F6, UBAP2, ZMYM2, SMARCC1, CHST11, PKIA, POM121, ZHX1, CLK4, PIK3C2A, PIK3R3, JMJD1C, RDH10, VCP, HMGN2, PRTG, WNK1,
FUCA1, DYRK1A, ARID3B, PKDCC, PNMA8A, CAPRIN1, KDM4A, PPM1K, TSPYL4, CHSY3, BRWD1, REEP1, PPP1R12A, FNBP1L, ANKRD17, VRK3, ISM1, SLC6A2, UACA, PTK2B, TSPAN12, CFDP1, LMOD3, PIKFYVE, B3GALT2,
MACF1, ARNT, SH2B3, FOXK1, YWHAG, SLC4A4, EGR3, SFRP4, TBC1D15, STK38L, JCAD, CTDSPL, GRM5, UBE2O, ZBTB43, PDIA6, POM121C, TNRC6B, MAF, TAB3, GLS, MEX3C, ZNF572, ADGRG2, N4BP2L1,
RABGEF1, ISL1, RSBN1, ARHGEF6, PLEKHH2, FOXO4, PFKFB4, ZC4H2, BET1, ARSB, TGFBR3, SIX4, ZIC5, ZFP2, TNPO1, RBL2, MYO5C, ZEB1, FUNDC2, ZNF292, PPP2R3A, MDFIC, WASF3, NT5DC3, ZNF469,
NUAK1, DNAJC6, TTC7B, LRAT, MAP3K20, HDAC7, CIB2, SESN2, EPHB2, RXRG, GAP43, PLAG1, PIGS, HAPLN1, TCF20, PPP1R16B, FKBP7, CSNK1G1, STK35, TSHZ3, NEU1, NCBP1, FBXO11, IL6R, THAP2,
GLYR1, WASL, ANKRD50, TECPR1, HOOK2, UBE2D3, VCPKMT, BCL9L, RTF1, SEPTIN11, ZC3H12C, SETD1B, SETD2, SCN2A, FOXL2, PRKCE, TMEM38B, LGSN, MRC2, CMIP, PHF20L1, AFF3, IL11, LHFPL2, SV2A,
CLK3, ATP6V1C1, INPP5A, PRDM1, SMS, WASF1, YES1, GJA1, S100PBP, PTPN11, PAQR9, GABRB3, C8orf58, KCNH1, ELL2, MFAP5, NUDT3, REPS2, TRPC3, OBI1, PRR14L, RPS10-NUDT3, FKBP5, USP5, TMEM33,
HS6ST3, FAM135B, RAP1A, EGLN2, USP53, RET, ACVR1C, CD163, WDR33, JADE1, NFIX, OTP, CASK, WARS2, MICU3, DYRK2, MRPL50, DACH1, DTL, DOCK7, TMEM178B, CAMTA1, DYDC2, ARHGAP27, FZD7,
CSNK2A1, CLCN3, ZNF697, NUDT10, NEDD4, CPEB2, ZNF654, GXYLT1, GREM1, CCDC71L, CSNK2A2, CAMSAP2, ROBO2, HEXIM1, ZFHX3, MAPK1IP1L, TMED7, MAT2A, SMAD5, MAP3K5, APPBP2, TENM4, EML4, LRCH1, TANC2,
FOXD2, SETX, ZYG11B, TEAD1, TRERF1, UBE2D1, ALDH1L2, ARL6IP1, UVRAG, TNRC6C, COL4A1, LINC02872, TRIOBP, VGLL2, MAML1, WBP1, FRAT2, GNG2, EPAS1, CTR9, ZBTB2, GPSM1, STX12, GHITM, CREG2,
SLC5A3, FGF14, HOXD10, SPIN1, HMGA2, SDCBP, BICD2, MTMR9, CREBZF, MTSS1, TIA1, SYNGAP1, PRKD3, NIPSNAP2, KPNA1, JAM3, TRPS1, MIMS2, STAU2, HOXC4, SIM2, DMXL1, THSD7A, STRN4, CBLL1,
CTTNBP2NL, TMEM109, ZNF793, NAA15, SOX11, SEPTIN3, HNRNPA2B1, CCNL2, ADRA2B, USP6NL, DAPK1, KCNK5, TRDMT1, FUT4, SREK1IP1, G3BP2, TNFSF13B, SLC71A1, RAD17, SLC25A36, NADK2, SIRPA, EEA1, ARNT2, ACVR2B,
CLASP2, SLIT1, MAP3K1, TENM1, XTBD1, NRXN3, SIX2, IRF1, FBXL14, AMER1, RAPGEF2, JARID2, DNAJC11, SALL2, MSL2, UBIAD1, ANXA2, SMCO1, ST8SIA1, CEP20, ZBTB9, RAB35, HELZ, TRRAP, IGDCC3,
MKX, TGFB2, SLC25A13, DMBX1, CCND1, ABL2, CCDC6, DAB2IP, ELK3, DCBLD2, EOGT, CASD1, DENND1B, RREB1, LIMK2, BLOC1S2, ABCA1, GCC1, DUSP16, SIX1, CERT1, ZNRF3, CNOT2, SLC1A1, FOSB,
RNF141, PXDN, DIRAS2, THRAP3, SBNO1, GPBP1, ZKSCAN1, CDK17, DCDC1, RAD23B, AFF1, MAP7D1, THRB, FBN1, CHST15, MBTD1, RAP1B, IPO8, BMPR1B, BCLAF1, PREB, SET, RETREG3, DLD, ATP2B4,
ELOA, UBN2, CEBPA, WAC, MIDN, SPCS2, CAPN6, NR1D2, NUCKS1, SLC28A3, SRGAP1, SLC36A2, HS6ST2, WNK3, GSK3B, SPOPL, ZCCHC2, NDRG4, SMC5, ZFHX4, KBTBD8, PHF21B, PLAGL1, EPN1, PPP1CB,
FAM107B, PAPOLG, UBA6, CKAP4, MARCKS, PDCD4, XYLT1, MAGI1, ARPP19, HIPK2, FRAT1, EGLN1, FLNB, TPM3, IRS2, LRCH2, CDS2, GCNT2, ULK2, SS18L1, CHD7, SLC16A2, HOXC11, IPO5, TENT5D,
ARHGEF5, PLEKHA8, NDC1, USP31, TMEM87B, SLC12A2, APOLD1, SGK1, PPM1D, HIVEP2, PHACTR2, CPD, CCNT2, CREBBP, BCL11A, HOXA11, TMEM64, SLC39A14, ERLIN2, WASF2, SFXN5, BTLA, AEBP2, KLHL5, NUFIP2,
TLN2, ATXN7L3, CRTAP, RORA, USP24, RUNX2, TMEM170B, CNNM2, MSI1, KHNYN, PRP4K, MAP3K3, VDR, RUNX1, CNNM1, DCP2, SFRP1, FBXO33, EPN2, ETV1, PTGFR, IPCEF1, EFNA5, LSAMP, HTR2C,
ATXN7L3B, TET3, KMT2D, RBM12, SRGAP3, OXSR1, ASXL1, USF3, IL21R, NRK, FGFR3, VGLL3, DLGAP2, PCDHAC2, PCDHAC1, PCDHA10, PCDHA11, PCDHA12, PCDHA13, PCDH19, BNIP3L, PCDHA2, PCDHA3, PCDHA1, PCDHA6,
PCDHA7, PCDHA4, PCDHA5, PCDHA8, PCDHA9, CYBRD1, MYCBP, PPP3CA, APAF1, FAM222B, TIGIT, KPNA3, IHH, MON2, ERBIN, PICALM, NFIA, EBF1, EIF4E3, MGAT3, GTPBP10, PBX1, IL6ST, VAPA, TET2,
TENT4B, YIPF6, BCL2, AFF2, SLC22A23, MED12L, LPGAT1, MDM4, ZNF518A, YOD1, CADM3, PHF19, RUNX1T1, SLC25A53, TPD52, ENAH, SOS1, SNX30, PURA, MACC1, TASOR, TMEM120B, ADAMTS5, ARHGAP5, TMEM268,
MOB1B, PTAR1, XIAP, RRP15, TLK1, ADAMTS6, SYNPO2, EPG5, MITF, SOX6, MYO6, ST7L, CUX1, EXOC5, KLHL28, ARHGEF7, PTEN, TK2, LPP, EIF4EBP2, SIK2, GDAP2, TMCC3, SGCD, LONRF2,
ATXN7, MYOCD, TBC1D30, AMMECR1, SMAD3, IGF2BP1, STRN, DCUN1D5, PTPRB, TRABD2B, COX15, LIN28B, GAB1, NAP1L1, PLEKHM3, UBE2K, ATXN1, TENT5A, PRRG1, WIPF2, OTUD4, ANTXR2, WWC2, CBX5, VAPB,
PRPF40A, RCOR1, GABRB2, BTBD7, NOL4L, MAST4, PALS1, RASSF8, GABRA4, SLC15A2, USP46, NEGR1, TENT5C, SH3PXD2A, KLHL15, FAM117B, GREM2, PPM1A, BMPR2, PRRC2B, PGR, NAA50, ZC3H12B, SMCR8, MVB12B,
ZNF81, FZD4, TSC1, BACH2, QKI, BBX, HSPA12A

Link: http://www.targetscan.org/cgi-bin/targetscan/vert_70/targetscan.cgi?mirg=hsa-miR-23c
